Organism: Homo sapiens
Source: Enrichr library Rare Diseases AutoRIF Gene Lists
Set type: genes associated with a disease
Resource: https://amp.pharm.mssm.edu/geneshot/

Genes (101):
ABO, ACE, AFP, AGA, AKT1, ALPP, AMH, ANG, APC, ATM, BAD, BARD1, BAX, BCR, BRAF, BRCA1, BRCA2, C6, CASP3, CD34, CD4, CD44, CD68, CD99, CDKN1A,
CDKN2A, CDX2, CEACAM5, CGA, CHEK2, CTAG1B, CYP19A1, DICER1, DROSHA, EFS, EGF, EGFR, ERBB2, F9, FAS, FGF2, FOS, FOXL2, GAL, GAN, GFAP, GPC3, GPI, HDC, HLA-A,
HP, KIT, KRAS, KRT20, KRT7, KY, MDM2, MKI67, MLANA, MLH1, MOS, MSH2, MTOR, MYC, NANOG, NKX2-1, NODAL, NRAS, OAT, OSCAR, PALB2, PAX8, PCNA, PIK3CA, PIP,
POLE, POMC, POU5F1, PTEN, PTH, PTHLH, PYY, RAD51, REN, RET, SACS, SALL4, SMARCA4, SOX2, SOX9, SRI, SRY, TCF3, TERT, TG, TNF, TP53, TSPY1, TTF1, VIP,
WT1

Gene set: Ovarian germ cell tumor
